Organism: Rattus norvegicus
Source: Reactome, Enrichment Map gene sets
Note: members projected from human orthologs

Genes (19):
Gng11, Gng5, Gnb1, Gngt1, Gnai2, Gnb3, Gng10-ps1, Gng8, Gng4, Gnat3, Gnb5, Gnb2, Gng3, Gnb4, Gnai1, Gnai3, Gng12, Gng7, P2ry12

Pathway: ADP signalling through P2Y purinoceptor 12
Identifier: R-RNO-392170.1
